Organism: Danio rerio
Source: Alliance of Genome Resources disease annotations
Evidence codes: IEA electronic annotation; TAS traceable author statement

Associated genes (200):
- acana: implicated via orthology, IEA based on ACAN (Hsa)
- acanb: implicated via orthology, IEA based on ACAN (Hsa) | marker via orthology, IEA based on Acan (Rno)
- adam12b: implicated via orthology, IEA based on ADAM12 (Hsa)
- anxa2a: marker via orthology, IEA based on ANXA2 (Hsa)
- anxa2b: marker via orthology, IEA based on ANXA2 (Hsa)
- anxa5a: marker via orthology, IEA based on ANXA5 (Hsa)
- anxa5b: marker via orthology, IEA based on ANXA5 (Hsa)
- ar: implicated via orthology, IEA based on AR (Hsa)
- aspn: implicated via orthology, IEA based on ASPN (Hsa)
- atp7a: implicated via orthology, IEA based on Atp7a (Mmu)
- b2m: marker via orthology, IEA based on B2M (Hsa)
- bada: marker via orthology, IEA based on BAD (Hsa)
- badb: marker via orthology, IEA based on BAD (Hsa)
- bag6: implicated via orthology, IEA based on BAG6 (Hsa)
- bag6l: implicated via orthology, IEA based on BAG6 (Hsa)
- baxa: marker via orthology, IEA based on BAX (Hsa), Bax (Rno)
- baxb (BCL2 associated X, apoptosis regulator b): marker via orthology, IEA based on BAX (Hsa)
- bcl2a: marker via orthology, IEA based on BCL2 (Hsa), Bcl2 (Rno)
- bcl2b: marker via orthology, IEA based on BCL2 (Hsa)
- becn1: marker via orthology, IEA based on BECN1 (Hsa), Becn1 (Rno)
- bglap: implicated via orthology, IEA based on BGLAP (Hsa) | marker via orthology, IEA based on BGLAP (Hsa)
- bglapl: implicated via orthology, IEA based on BGLAP (Hsa); IEA based on Bglap (Rno) | marker via orthology, IEA based on BGLAP (Hsa)
- bmp2a: implicated via orthology, IEA based on BMP2 (Hsa)
- bmp2b: implicated via orthology, IEA based on BMP2 (Hsa)
- bmp4: implicated via orthology, IEA based on BMP4 (Hsa)
- bmp7a (bone morphogenetic protein 7a): implicated via orthology, IEA based on Bmp7 (Mmu)
- bmp7b: implicated via orthology, IEA based on Bmp7 (Mmu)
- bmpr1aa: implicated via orthology, IEA based on Bmpr1a (Mmu)
- bmpr1ab: implicated via orthology, IEA based on Bmpr1a (Mmu)
- casp3a: marker via orthology, IEA based on Casp3 (Rno)
- casp3b: marker via orthology, IEA based on Casp3 (Rno)
- casp6a: marker via orthology, IEA based on Casp6 (Rno)
- casp6b.1: marker via orthology, IEA based on Casp6 (Rno)
- casp6b.2: marker via orthology, IEA based on Casp6 (Rno)
- casp7: marker via orthology, IEA based on Casp7 (Rno)
- casp8: marker via orthology, IEA based on Casp8 (Rno)
- caspa: marker via orthology, IEA based on Casp12 (Rno)
- caspb: marker via orthology, IEA based on Casp12 (Rno)
- caspbl: marker via orthology, IEA based on Casp12 (Rno)
- cav1: marker via orthology, IEA based on Cav1 (Rno)
- ccl39.6: marker via orthology, IEA based on CCL22 (Hsa)
- ccr11.1: marker via orthology, IEA based on CCR4 (Hsa)
- ccr2: marker via orthology, IEA based on CCR4 (Hsa)
- cd36: marker via orthology, IEA based on CD36 (Hsa); IEA based on Cd36 (Rno) | implicated via orthology, IEA based on CD36 (Hsa)
- chia.1: marker via orthology, IEA based on Chit1 (Rno)
- chia.2: marker via orthology, IEA based on Chit1 (Rno)
- chia.3 (chitinase, acidic.3): marker via orthology, IEA based on Chit1 (Rno)
- chia.4: marker via orthology, IEA based on Chit1 (Rno)
- chia.5: marker via orthology, IEA based on Chit1 (Rno)
- cilp: implicated via orthology, IEA based on CILP (Hsa)
- clec3ba: implicated via orthology, IEA based on CLEC3B (Hsa)
- clec3bb: implicated via orthology, IEA based on CLEC3B (Hsa)
- col10a1a (collagen, type X, alpha 1a): marker via orthology, IEA based on Col10a1 (Rno)
- col11a1a: implicated via orthology, IEA based on Col11a1 (Mmu)
- col11a1b (collagen, type XI, alpha 1b): implicated via orthology, IEA based on Col11a1 (Mmu)
- col1a1a: marker via orthology, IEA based on COL1A1 (Hsa), Col1a1 (Rno) | implicated via orthology, IEA based on COL1A1 (Hsa)
- col1a1b: implicated via orthology, IEA based on COL1A1 (Hsa) | marker via orthology, IEA based on COL1A1 (Hsa), Col1a1 (Rno)
- col2a1a: implicated via orthology, IEA based on COL2A1 (Hsa); IEA based on COL2A1 (Hsa), Col2a1 (Rno)
- col2a1b: implicated via orthology, IEA based on COL2A1 (Hsa), Col2a1 (Rno); IEA based on COL2A1 (Hsa)
- col9a1a: implicated via orthology, IEA based on Col9a1 (Mmu)
- col9a1b: implicated via orthology, IEA based on Col9a1 (Mmu)
- ctnnb1: marker via orthology, IEA based on Ctnnb1 (Rno)
- ctnnb2: marker via orthology, IEA based on Ctnnb1 (Rno)
- cyp19a1a: implicated via orthology, IEA based on CYP19A1 (Hsa)
- cyp19a1b (cytochrome P450 family 19 subfamily A member 1b): implicated via orthology, IEA based on CYP19A1 (Hsa)
- ddr2a: implicated via orthology, IEA based on DDR2 (Hsa)
- ddr2b: implicated via orthology, IEA based on DDR2 (Hsa) | marker via orthology, IEA based on Ddr2 (Rno)
- dgat2: marker via orthology, IEA based on DGAT2 (Hsa)
- dkk1a: implicated via orthology, IEA based on Dkk1 (Rno)
- dkk1b: implicated via orthology, IEA based on Dkk1 (Rno)
- dll4: marker via orthology, IEA based on Dll4 (Rno)
- eef1a1a: marker via orthology, IEA based on Eef1a1 (Rno)
- efemp1: implicated, TAS (ulg074) PMID:38200805 | marker via orthology, IEA based on EFEMP1 (Hsa)
- efemp2a: marker via orthology, IEA based on Efemp2 (Rno)
- efemp2b: marker via orthology, IEA based on Efemp2 (Rno)
- egr1: marker via orthology, IEA based on EGR1 (Hsa)
- eif2ak3: marker via orthology, IEA based on Eif2ak3 (Rno)
- enpp1: implicated via orthology, IEA based on Enpp1 (Mmu)
- epas1a: marker via orthology, IEA based on EPAS1 (Hsa)
- epas1b: marker via orthology, IEA based on EPAS1 (Hsa)
- epoa: implicated via orthology, IEA based on EPO (Hsa)
- epob: implicated via orthology, IEA based on EPO (Hsa)
- erg: implicated via orthology, IEA based on Erg (Mmu)
- ern2 (endoplasmic reticulum to nucleus signaling 2): marker via orthology, IEA based on Ern1 (Rno)
- errfi1a: implicated via orthology, IEA based on Errfi1 (Mmu)
- esr1: implicated via orthology, IEA based on ESR1 (Hsa)
- esr2a: implicated via orthology, IEA based on ESR2 (Hsa)
- esr2b: implicated via orthology, IEA based on ESR2 (Hsa)
- f2: implicated via orthology, IEA based on F2 (Hsa)
- fas: marker via orthology, IEA based on Fas (Rno)
- fgfr1a: implicated via orthology, IEA based on FGFR1 (Hsa)
- fgfr1b: implicated via orthology, IEA based on FGFR1 (Hsa)
- flt1: marker via orthology, IEA based on FLT1 (Hsa)
- fn1a: marker via orthology, IEA based on FN1 (Hsa)
- fn1b: marker via orthology, IEA based on FN1 (Hsa)
- frzb: implicated via orthology, IEA based on FRZB (Hsa)
- gdf5: implicated via orthology, IEA based on GDF5 (Hsa), Gdf5 (Mmu)
- gh1: marker via orthology, IEA based on GH1 (Hsa)
- ghra: implicated via orthology, IEA based on GHR (Hsa)
- ghrb: implicated via orthology, IEA based on GHR (Hsa)
- gsr: marker via orthology, IEA based on GSR (Hsa)
- hbp1: marker via orthology, IEA based on HBP1 (Hsa)
- hif1aa: marker via orthology, IEA based on HIF1A (Hsa)
- hif1ab: marker via orthology, IEA based on HIF1A (Hsa)
- hmgb1a: marker via orthology, IEA based on HMGB1 (Hsa)
- hmgb1b: marker via orthology, IEA based on HMGB1 (Hsa)
- hmgb2a: marker via orthology, IEA based on HMGB2 (Hsa)
- hmgb2b: marker via orthology, IEA based on HMGB2 (Hsa)
- hsp70.1: implicated via orthology, IEA based on Hspa1b (Rno)
- hsp70.3: implicated via orthology, IEA based on Hspa1b (Rno)
- hsp70l: implicated via orthology, IEA based on Hspa1b (Rno)
- hsp90aa1.1: marker via orthology, IEA based on HSP90AA1 (Hsa)
- hsp90aa1.2: marker via orthology, IEA based on HSP90AA1 (Hsa)
- hspa1b: implicated via orthology, IEA based on Hspa1b (Rno)
- hspa5: marker via orthology, IEA based on Hspa5 (Rno)
- ifnphi2: marker via orthology, IEA based on Ifna1 (Rno)
- ifnphi3: marker via orthology, IEA based on Ifna1 (Rno)
- igf1: marker via orthology, IEA based on IGF1 (Hsa); IEA based on Igf1 (Rno)
- igf1ra: marker via orthology, IEA based on IGF1R (Hsa)
- igf1rb: marker via orthology, IEA based on IGF1R (Hsa)
- igf2a (insulin like growth factor 2a): marker via orthology, IEA based on IGF2 (Hsa)
- igf2b: marker via orthology, IEA based on IGF2 (Hsa)
- igfbp3: marker via orthology, IEA based on IGFBP3 (Hsa)
- ihha: marker via orthology, IEA based on IHH (Hsa), Ihh (Rno)
- ihhb: marker via orthology, IEA based on IHH (Hsa), Ihh (Rno)
- il1b: marker via orthology, IEA based on Il1b (Rno)
- il4: implicated via orthology, IEA based on IL4 (Hsa)
- il4r.1: implicated via orthology, IEA based on IL4R (Hsa) | marker via orthology, IEA based on IL4R (Hsa)
- ins: marker via orthology, IEA based on INS (Hsa)
- insb: marker via orthology, IEA based on INS (Hsa)
- jag1a: marker via orthology, IEA based on JAG1 (Hsa)
- jag1b: marker via orthology, IEA based on JAG1 (Hsa)
- kl: implicated via orthology, IEA based on KL (Hsa)
- lepa: marker via orthology, IEA based on LEP (Hsa)
- lepb: marker via orthology, IEA based on LEP (Hsa)
- lepr: implicated via orthology, IEA based on LEPR (Hsa) | marker via orthology, IEA based on LEPR (Hsa)
- lpar1: implicated via orthology, IEA based on LPAR1 (Hsa)
- lrp5: implicated via orthology, IEA based on LRP5 (Hsa)
- lrpap1 (low density lipoprotein receptor-related protein associated protein 1): marker via orthology, IEA based on Lrpap1 (Rno)
- map1lc3a: marker via orthology, IEA based on Map1lc3a (Rno)
- map1lc3b: marker via orthology, IEA based on Map1lc3b (Rno)
- mapk3: marker via orthology, IEA based on Mapk3 (Rno)
- matn3a: implicated via orthology, IEA based on MATN3 (Hsa), Matn3 (Mmu)
- matn3b (matrilin 3b): implicated via orthology, IEA based on MATN3 (Hsa), Matn3 (Mmu)
- mhc1uba: implicated via orthology, IEA based on HFE (Hsa)
- mhc1uma: implicated via orthology, IEA based on HFE (Hsa)
- mhc1zba: implicated via orthology, IEA based on HFE (Hsa)
- mhc1zca: implicated via orthology, IEA based on HFE (Hsa)
- mhc1zda: implicated via orthology, IEA based on HFE (Hsa)
- mhc1zea: implicated via orthology, IEA based on HFE (Hsa)
- mhc1zfa: implicated via orthology, IEA based on HFE (Hsa)
- mhc1zja: implicated via orthology, IEA based on HFE (Hsa)
- mir146a: marker via orthology, IEA based on MIR146A (Hsa)
- mmp13a.1 (matrix metallopeptidase 13a, tandem duplicate 1): implicated via orthology, IEA based on MMP13 (Hsa)
- mmp13b: marker via orthology, IEA based on Mmp13 (Rno) | implicated via orthology, IEA based on MMP13 (Hsa)
- mmp2: marker via orthology, IEA based on MMP2 (Hsa)
- mmp30: marker via orthology, IEA based on MMP3 (Hsa) | implicated via orthology, IEA based on MMP3 (Hsa), Mmp3 (Rno)
- mmp9: marker via orthology, IEA based on MMP9 (Hsa)
- myl13: implicated via orthology, IEA based on Myl3 (Mmu)
- napepld: marker via orthology, IEA based on Napepld (Rno)
- ncam1a: marker via orthology, IEA based on Ncam1 (Rno)
- ncam1b: marker via orthology, IEA based on Ncam1 (Rno)
- ncor2 (nuclear receptor corepressor 2): implicated via orthology, IEA based on NCOR2 (Hsa)
- nfatc1: marker via orthology, IEA based on Nfatc1 (Rno)
- ngfa: implicated via orthology, IEA based on Ngf (Rno)
- ngfb: implicated via orthology, IEA based on Ngf (Rno)
- pecam1b (platelet and endothelial cell adhesion molecule 1b): marker via orthology, IEA based on Pecam1 (Rno)
- penkb: marker via orthology, IEA based on Penk (Rno)
- pik3r1: marker via orthology, IEA based on PIK3R1 (Hsa)
- pomca: implicated via orthology, IEA based on POMC (Hsa)
- pomcb: implicated via orthology, IEA based on POMC (Hsa)
- ptger2a: implicated via orthology, IEA based on Ptger2 (Rno)
- ptges: marker via orthology, IEA based on Ptges (Rno)
- ptgs2a: marker via orthology, IEA based on Ptgs2 (Rno) | implicated via orthology, IEA based on PTGS2 (Hsa)
- ptgs2b: implicated via orthology, IEA based on PTGS2 (Hsa) | marker via orthology, IEA based on Ptgs2 (Rno)
- rps6 (ribosomal protein S6): marker via orthology, IEA based on Rps6 (Rno)
- serpina1: marker via orthology, IEA based on SERPINA1 (Hsa), Serpina1 (Rno)
- serpina1l: marker via orthology, IEA based on SERPINA1 (Hsa), Serpina1 (Rno)
- si:ch211-226m16.2: marker via orthology, IEA based on Chi3l1 (Rno)
- slc26a2: implicated via orthology, IEA based on SLC26A2 (Hsa)
- smad3a: implicated via orthology, IEA based on Smad3 (Mmu)
- smad3b: implicated via orthology, IEA based on Smad3 (Mmu)
- smtla: marker via orthology, IEA based on GH1 (Hsa)
- smtlb: marker via orthology, IEA based on GH1 (Hsa)
- tent5aa: implicated via orthology, IEA based on TENT5A (Hsa)
- tent5ab: implicated via orthology, IEA based on TENT5A (Hsa)
- tgfa: marker via orthology, IEA based on TGFA (Hsa), Tgfa (Rno)
- tgfbr1a: implicated via orthology, IEA based on Tgfbr1 (Mmu)
- tgfbr1b (transforming growth factor, beta receptor 1 b): implicated via orthology, IEA based on Tgfbr1 (Mmu)
- tgfbr2a: implicated via orthology, IEA based on TGFBR2 (Hsa)
- tgfbr2b: implicated via orthology, IEA based on TGFBR2 (Hsa)
- tnfrsf11b: implicated via orthology, IEA based on TNFRSF11B (Hsa)
- tnfrsfa: marker via orthology, IEA based on Tnfrsf10b (Rno)
- tnfsf10: marker via orthology, IEA based on Tnfsf10 (Rno)
- trpv1: implicated via orthology, IEA based on Trpv1 (Rno)
- trpv4: implicated via orthology, IEA based on TRPV4 (Hsa)
- ulk1a: marker via orthology, IEA based on Ulk1 (Rno)
- zgc:113828: marker via orthology, IEA based on SERPINA1 (Hsa)
- zgc:153993: marker via orthology, IEA based on Bax (Rno)
- zmp:0000001138: marker via orthology, IEA based on B2M (Hsa)

Disease: osteoarthritis
An arthritis that has material basis in worn out cartilage located in joint.
Identifier: DOID:8398
Synonyms: degenerative arthritides; Degenerative Arthritis; degenerative joint disease; DIPOA; GOA1; hypertrophic arthritis
Parent terms: is a rheumatic disease; is a arthritis; is a Diseases of the Aged
